# cGMP transport

Organism: Macaca mulatta
Source: Gene Ontology annotations
Aspect: biological process
Evidence codes: IEA electronic annotation

The directed movement of cyclic GMP (cGMP), into, out of or within a cell.

Genes annotated directly (1):
- ABCC5 (ATP binding cassette subfamily C member 5): involved in, IEA

Identifier: GO:0070731
Synonyms: cyclic GMP transport
Parent terms: is a guanine nucleotide transport; is a purine ribonucleotide transport; is a cyclic nucleotide transport
